NADH pyrophosphatase activity
Macaca mulatta, Gene Ontology annotations

Catalysis of the reaction: NADH + H2O = AMP + NMNH + 2 H+.

Identifier: GO:0035529
Synonyms: NADH diphosphatase activity; NADH pyrophosphohydrolase activity
Parent terms: is a dinucleotide phosphatase activity
Aspect: molecular function
Evidence codes: IBA biological aspect of ancestor; IEA electronic annotation

Genes annotated directly (4):
- FLAD1 (flavin adenine dinucleotide synthetase 1): enables, IEA
- NUDT12 (nudix hydrolase 12): enables, IBA; IEA
- NUDT6 (nudix hydrolase 6): enables, IBA; IEA
- SELENOO (selenoprotein O): enables, IEA
